KLF7 (KLF transcription factor 7)
Homo sapiens, ChEA3, Enrichr query co-occurrence library

Content: the 300 genes that most often appear with the factor in gene lists submitted for enrichment analysis

Co-occurring genes (299):
NCOA3, BHLHE40, KLF6, EGR1, PXDN, JUN, FOS, DUSP12, THBS1, NDRG1, SGK1, DDIT4, DLEC1, ETS1, DUSP6, RHOB, PHLDA1, HHAT, TRAF3, DPYSL2, FOSL2, HOOK2, AKAP12, ARID5B, CDKN1A,
KLF4, ERRFI1, IRS2, DDR2, ATF3, TCF7L2, ETS2, AHNAK, JUNB, ARL4C, NAV1, PRNP, IER3, NELL2, VEGFA, CCN2, SOX4, SMIM29, RGS2, LPP, NEDD9, IGF1R, ITM2C, BTG2, CDC42EP3,
AURKB, NRP1, ZFP36L1, CCN1, ZEB2, SERPINE1, FN1, SERPINB8, KLF9, PDPK1, TNFAIP3, ACTN1, CD44, GADD45B, TXNIP, ABCA1, CCND2, BTG1, ITGA6, AKT3, MAP1B, ZFP36, PLK2, FLNB, NFKBIA,
BCL6, NFIB, SOCS3, SLC2A1, PTGS2, TRIB1, EFNB2, ZFHX3, MYC, FOXP1, EPAS1, CDK6, VIM, ENC1, MEF2C, SMAD7, RORA, CITED2, NAV2, HIVEP2, PMEPA1, INHBA, PFKFB3, CTDSP2, DST,
LRIG1, TIMP3, KLF3, ATXN1, TGFBI, ID2, CRIM1, JAG1, MAP4K4, SLC7A11, GADD45A, CNTN1, MYH9, RND3, SKIL, TGFBR2, JARID2, RUNX1, SERPINE2, PLXNA2, ID3, PIK3R1, PLPP3, ZBTB20, TNS1,
NFIL3, TRIB2, ARRDC3, CAV1, RBMS1, PLAUR, CELF2, CLIC4, MARCKS, MAFF, VCAN, CPEB4, DUSP5, NR3C1, KLF2, PTP4A3, IL6ST, TRIO, SESN3, ADAM19, SPARC, SAMD4A, NFKBIZ, LAMC1, FNDC3B,
ZMIZ1, AHR, APP, TPM1, DPYSL3, NUAK1, PDE4B, SLC2A3, CREB5, EMP1, TSC22D3, CEMIP2, ID1, ZFP36L2, KLF10, HOOK1, IGFBP3, ASAP1, MTSS1, SDC4, KDM6B, IGFBP5, TNC, C1D, GSN,
EPHA4, IRS1, MRTFA, CSRNP1, SH3PXD2A, CSRP1, VCL, LONP1, PGAP3, SMAD3, PBX1, TGIF1, FOXO3, BMPR2, KLF13, EDN1, APBB2, MYADM, PRKCSH, HEG1, NIBAN1, FYN, PALLD, ICAM1, BASP1,
GATD3, TINAGL1, HBEGF, ITGA5, DUSP10, RAB31, TGFB2, ELK3, TNS3, TUBA1A, NFIA, SLC38A2, PPP1R15A, NR4A2, CELSR1, ANXA1, CXCR4, CHD6, FOXO1, ITPR1, EGR2, CFLAR, ST3GAL1, PLPPR3, ADM,
LIF, FHL2, GJA1, CEBPD, MYO10, STK17B, NRIP1, GDF15, PRDM1, SATB1, SLC6A6, EGFR, HMOX1, SYNE1, ADAMTS1, ATP1B1, CD9, MBNL2, MCL1, MXD1, PDE4D, KCTD12, NREP, TIMP2, LGALS1,
ZEB1, COL5A1, EFNA2, LDLR, SOCS2, LRRFIP1, HIPK2, IRF2BP2, ARHGEF3, ANTXR2, MICAL2, POLR1G, CCND1, FRMD6, SPRY4, CADM1, HIF1A, ELL2, COLEC11, FERMT2, TGM2, FSTL1, DNPEP, IRF1, EXT1,
LTBP1, TLE4, TSC22D1, TAGLN2, MAFB, SLC7A5, ANXA2, PXMP2, NEDD4L, NABP1, ATP2B4, HECA, UTRN, MEIS2, GBP2, CAPN2, GLUL, LIFR, COL4A2, IGFBP4, SEMA3C, KDM7A, F2R, BACH2
